telomere maintenance
Mus musculus, Gene Ontology annotations

Any process that contributes to the maintenance of proper telomeric length and structure by affecting and monitoring the activity of telomeric proteins, the length of telomeric DNA and the replication and repair of the DNA. These processes includes those that shorten, lengthen, replicate and repair the telomeric DNA sequences.

Identifier: GO:0000723
Parent terms: is a DNA metabolic process; is a telomere organization
Child terms with annotated genes: telomere maintenance via recombination (13); telomere maintenance via telomere lengthening (26); telomere capping (16); telomeric loop formation (2); telomere maintenance via semi-conservative replication (4); telomere maintenance in response to DNA damage (15); telomeric loop disassembly (9); telomere maintenance via telomere trimming (5)
Aspect: biological process
Evidence codes: IBA biological aspect of ancestor; IC inferred by curator; IEA electronic annotation; IGI genetic interaction; IMP mutant phenotype; ISO sequence orthology; ISS sequence or structural similarity; NAS non-traceable author statement

Genes annotated directly (46):
- Acd (adrenocortical dysplasia): acts upstream of or within, ISO | involved in, IEA
- Actl6a (actin-like 6A): involved in, IMP PMID:23979016
- Actr5 (ARP5 actin-related protein 5): involved in, IMP PMID:23979016
- Actr8 (ARP8 actin-related protein 8): involved in, IMP PMID:23979016
- Blm (Bloom syndrome, RecQ like helicase): acts upstream of or within, IGI with Terc (occurs in cell; occurs in spleen) PMID:15367665; IGI with Wrn (occurs in cell; occurs in spleen) PMID:15367665 | involved in, IBA; IEA; ISO
- Ccne1 (cyclin E1): acts upstream of or within, IGI with Ccne2 PMID:24586195 | involved in, IEA
- Ccne2 (cyclin E2): acts upstream of or within, IGI with Ccne1 PMID:24586195 | involved in, IEA
- Cdk2 (cyclin dependent kinase 2): acts upstream of or within, ISO
- Csprs (component of Sp100-rs): involved in, ISO
- Dclre1b (DNA cross-link repair 1B): involved in, ISS; IBA; IEA; ISO
- Dclre1c (DNA cross-link repair 1C): acts upstream of or within, IMP PMID:12615897 | involved in, IBA
- Dna2 (DNA replication helicase/nuclease 2): involved in, IMP PMID:23604072
- Fbxo4 (F-box protein 4): involved in, ISS; ISO
- Hspa1a (heat shock protein family A (Hsp70) member 1A): acts upstream of or within, IMP PMID:14701760
- Ino80 (INO80 complex subunit): involved in, IMP PMID:23979016
- Ino80b (INO80 complex subunit B): involved in, IMP PMID:23979016
- Ino80c (INO80 complex subunit C): involved in, IMP PMID:23979016
- Ino80d (INO80 complex subunit D): involved in, IMP PMID:23979016
- Lrrc34 (leucine rich repeat containing 34): acts upstream of or within, IGI with Pou5f1 (occurs in embryonic stem cell) PMID:34549596; IMP (occurs in embryonic stem cell) PMID:34549596 | involved in, IBA
- Mcrs1 (microspherule protein 1): involved in, IMP PMID:23979016
- Nbn (nibrin): acts upstream of or within, ISO | involved in, IEA; ISS; ISO
- Nfrkb (nuclear factor related to kappa B binding protein): involved in, IMP PMID:23979016
- Parp1 (poly (ADP-ribose) polymerase family, member 1): acts upstream of or within, IMP PMID:12707040
- Parp3 (poly (ADP-ribose) polymerase family, member 3): acts upstream of or within, ISO
- Pou5f1 (POU domain, class 5, transcription factor 1): acts upstream of or within, IGI with Lrrc34 (occurs in embryonic stem cell) PMID:34549596
- Ppp1ca (protein phosphatase 1 catalytic subunit alpha): acts upstream of or within, ISO
- Prkdc (protein kinase, DNA activated, catalytic polypeptide): acts upstream of or within, IMP PMID:15010310 | involved in, IBA
- Rad51d (RAD51 paralog D): involved in, IGI with Trp53 PMID:15109494; ISS; IBA; IEA; 1 more
- Recql4 (RecQ protein-like 4): involved in, IBA; ISO
- Rif1 (replication timing regulatory factor 1): involved in, IMP PMID:24735877; IBA
- Rtel1 (regulator of telomere elongation helicase 1): acts upstream of or within, IMP PMID:15210109 | involved in, IEA; ISO
- Ruvbl1 (RuvB-like AAA ATPase 1): involved in, IMP PMID:23979016
- Ruvbl2 (RuvB-like AAA ATPase 2): involved in, IMP PMID:23979016
- Sp100 (nuclear antigen Sp100): involved in, ISS; ISO
- Terc (telomerase RNA component): acts upstream of or within, IGI with Wrn (occurs in cell; occurs in spleen) PMID:15235603; IGI with Wrn (occurs in cell; occurs in bone marrow) PMID:15235603; IGI with Wrn PMID:15367665; IGI with Blm PMID:15367665; 1 more
- Terf2 (telomeric repeat binding factor 2): acts upstream of or within, IMP PMID:15010310 | involved in, IEA; ISS; ISO
- Tfpt (TCF3 (E2A) fusion partner): involved in, IMP PMID:23979016
- Tnks2 (tankyrase, TRF1-interacting ankyrin-related ADP-ribose polymerase 2): acts upstream of or within, ISS PMID:16507985
- Uchl5 (ubiquitin carboxyl-terminal esterase L5): involved in, IMP PMID:23979016
- Wrn (Werner syndrome RecQ like helicase): acts upstream of or within, IMP PMID:12707040; IGI with Terc (occurs in cell; occurs in spleen) PMID:15235603; IGI with Terc (occurs in cell; occurs in bone marrow) PMID:15235603; IGI with Terc (occurs in cell; occurs in spleen) PMID:15367665; 1 more | involved in, IBA; IEA; ISO
- Xrcc5 (X-ray repair complementing 5): involved in, IEA; IBA
- Xrcc6 (X-ray repair cross complementing 6): involved in, IEA; IBA
- Xrn1 (5'-3' exoribonuclease 1): involved in, IC PMID:9049243; NAS PMID:9218715
- Yy1 (YY1 transcription factor): involved in, IMP PMID:23979016
- Zfp365 (zinc finger protein 365): involved in, IMP PMID:23776040; IBA; IEA; ISO
- Zfp827 (zinc finger protein 827): involved in, ISS; ISO

Genes annotated directly: involved in, IBA (7):
- Atm (ataxia telangiectasia mutated)
- Atr (ataxia telangiectasia and Rad3 related)
- Hus1 (HUS1 checkpoint clamp component)
- Hus1b (HUS1 checkpoint clamp component B)
- LTO1 (ABCE maturation factor)
- Mre11a (MRE11A homolog A, double strand break repair nuclease)
- Rad52 (RAD52 homolog, DNA repair protein)

Genes annotated directly: involved in, IEA (6):
- Pot1a (protection of telomeres 1A)
- Pif1 (PIF1 5'-to-3' DNA helicase)
- Pot1b (protection of telomeres 1B)
- Rad50 (RAD50 double strand break repair protein)
- Ercc1 (excision repair cross-complementing rodent repair deficiency, complementation group 1)
- Tert (telomerase reverse transcriptase)

Genes annotated directly: involved in, ISS; IEA; ISO (4):
- Ctc1 (CTS telomere maintenance complex component 1)
- Nhej1 (non-homologous end joining factor 1)
- Rpa2 (replication protein A2)
- Dsp (desmoplakin)

Genes annotated directly: involved in, IEA; ISO (8):
Eme2 Terf2ip Terf1 Apex1 Rpa1 Mus81 Stn1 Ercc4

Shown not to apply (1):
- Tnks2 : acts upstream of or within, IMP PMID:16507984; IMP PMID:16507985

Complexes and other annotated entities (1):
- INO80 chromatin remodeling complex: involved in, IMP PMID:23979016

Further genes annotated to more specific terms (31):
Smc5, Shld3, Zscan4c, Xrcc3, Brca2, Mad2l2, Slx4, Pinx1, Gar1, Zbtb48, Hnrnpa2b1, Slx1b, Rad51, Nhp2, Nsmce2, Dkc1, Zscan4f, Smc6, Pcna, Shld1, Nop10, Zscan4d, Tinf2, Tep1, Upf1,
Rad51c, Hmbox1, Wrap53, Spdya, Shld2, Ptges3
